Organism: Homo sapiens
Source: TFLink, small- and large-scale evidence (part 1 of 2)

Targets (4505):
ZNF383, ZNF787, NKAIN4, PLEC, TDRKH, NDE1, CDK4, PRODH2, CC2D1A, CDR2L, MRFAP1L1, MAP3K14, CD68, SDCBP2, RNF20, CD46, RING1, AGRN, NPDC1, ATP5F1A, CLEC16A, ZNF83, MXD1, C1orf52, PRPF18,
UBE2F, ACACA, USP19, ZER1, COX6A1, RNF166, PDXK, CFAP206, USHBP1, MRPL10, TMEM59L, MFF, PIK3C3, GDF5, IL4I1, FMNL2, SCD, ESYT1, ABHD8, FUT1, U2SURP, CPE, LSAMP, POLR2E, SYT7,
HAL, ART5, NDUFC1, KATNBL1, GPR19, PLOD2, ADAT1, ERCC6, COMMD8, LGALS8, KEAP1, LARS1, CUL3, SMAD4, PDSS1, CYB561A3, IZUMO4, APOF, MAP3K12, C18orf21, GLMN, PLAUR, KRT19, CHTOP, SEC62,
PIH1D2, RANBP1, CENPL, OVCA2, C17orf67, HSPA6, RABGGTA, ACSS2, STEEP1, LAMTOR1, PPM1M, RHOJ, ORMDL3, ZNF296, UCHL3, INSR, MRPL1, TCIM, NSD2, STRIP1, ZNF438, PHF20, LGR5, SLC25A44, MEST,
GNB5, CASP4, ARB2A, NUP133, ZNF337, KRR1, POLR1B, XRRA1, ZNF584, MAD2L2, CDC14B, OPRM1, GOLGA5, GFM2, DENND10, GTF3C6, TSPAN31, ATP5MK, ZBTB35, GABRE, DCP1A, DUSP28, METTL1, ZNHIT3, MBD1,
LRTOMT, UQCC4, RNF168, ZNF782, ERFE, ACOX2, ABHD14B, ERCC1, IGHMBP2, RFX1, OXA1L, WDR48, VMAC, VMA22, PMPCA, COX7A2, ANO10, NUMA1, RESP18, EXTL2, INTS3, YME1L1, RPL3, NEDD9, GATD3B,
TGOLN2, VPS35, NME2, ZNF217, DCUN1D4, ZBBX, CCNP, PLEKHG2, PLXND1, IER3, PLEKHM3, ZNF248, G6PC3, PPCDC, LRWD1, RBAK, GAN, ANGPTL8, RABGEF1, HUS1, CERS5, SCN9A, CCDC88B, STARD3, ACP2,
ETFDH, USPL1, NDUFV2, PCDHGB1, RAN, KRT7, ENC1, PAK2, BCAR1, ANKS4B, LTBP2, DNAJA2, CCT7, METTL22, WDR25, TMEM91, COQ9, RPL7A, XKR9, F7, KPNA7, ACADSB, TPM3, RANBP3, CEP112,
KRTDAP, ZNF468, ZMIZ1, TCFL5, E2F3, ARHGEF39, SEPTIN1, ZNF529, AP3S2, ZNF799, NSUN4, ANKS3, EOLA1, HNRNPH1, IFT38, ITGB1BP1, SLC7A11, IRS1, MNT, CCNB1IP1, TATDN3, PPIL4, TCAIM, SLC25A10, SERPIND1,
CWC25, ALG3, WDR87, TOR1AIP1, ZFP69, UBXN6, LIN54, YPEL1, ARID2, MPG, TOR1AIP2, TET1, ASB3, ADAR, ATXN2L, FXN, TMEM121, LDB1, MED21, SLC12A2, MRPL40, CNKSR3, PDSS2, IGLV1-51, DGKD,
SLC30A9, INTS14, IMP4, ARRB1, EFR3A, PXYLP1, PIGG, TRA2B, TJAP1, HDAC8, SLC7A5, TTC7A, DHPS, SYN1, TBC1D2B, ZNF669, NENF, SPHK2, MAP4K1, SIRT6, C2CD4A, ALG11, ARFGAP1, ZNF280C, ZKSCAN3,
MEPCE, TTC8, POT1, NDUFV3, ZFAND1, VASP, SPC25, LLGL1, SCNN1G, CDC73, SOX6, M6PR, CDK5, SCGN, METAP2, BBS12, API5, POLE, ISOC2, COX16, TAF12, BOD1L1, CINP, CHRNB2, GLTPD2,
PPP1R13L, PSMA4, BCAS3, ZNF320, EIF2B5, TOMM34, CUL7, UBALD1, CLUH, LEMD3, PRXL2B, PLK3, PIK3IP1, TNK1, GOLGA8A, NHLRC3, FOXM1, ABITRAM, SUMO1, SLC22A31, MTIF2, COL1A1, DHX30, GATAD2A, LSM10,
MYNN, RPL37A, INHBE, FAM135B, PINK1, MTHFSD, RGS9, PSMB10, AK2, ZNF706, ST6GALNAC2, TJP2, LMF2, WDFY3, C5orf15, BMPR1A, SPRYD7, MTFR1L, TUFT1, GCNT2, CD247, CEBPG, VNN3P, RCC1L, VPS18,
GORASP2, CCDC83, FAM3B, LHFPL5, RBBP8, TEPSIN, FBXL6, TNFRSF1A, MDN1, ASH2L, CCDC9, HERPUD2, MIXL1, THADA, HMGA1, PALMD, TDP2, CITED2, TGFBI, POLD1, CCN2, LHFPL4, CANX, FBXO21, HOMER2,
GTPBP1, PITRM1, MRO, DRAP1, ASNSD1, SNX30, SLC31A1, HNRNPF, STOM, PLBD2, LMBRD2, SF3A2, EML2, TAF1C, FBXL12, NR2F1, RND3, TNPO1, CDK3, ARHGEF17, PGAP4, PPIP5K2, GCFC2, KLHL20, NOTUM,
ACTR2, CRTC1, INPP5D, RBPJ, TTC31, SLC17A9, RXRA, TSLIG1, AAMDC, B4GALT6, WDR31, EXOC2, ITGAE, LETM1, SMARCC2, TXNRD1, MSL2, NUDT8, PRH1, RRP7A, TMEM127, DPP3, WRAP53, LMNTD2, MAN2B2,
HNRNPUL2, DFFB, MNS1, TSPAN12, TMEM63A, STC2, C6orf52, RSF1, NUCLEOLIN, CEP95, MLLT1, CISD1, PGS1, ISM2, EXTL3, HSPE1, PNPT1, TBC1D20, STK24, TIA1, CLNS1A, ANKRD2, TRIM13, RMP64, NKIRAS2,
PLOD1, ZC3H11A, RPS11, ALS2, CBX1, RBM45, ACSM1, NUP214, GAPVD1, CCDC40, RPL8, AAR2, SMAD6, IL34, DQX1, CUTC, RER1, OBI1, CSNK1D, GATAD2B, WDR41, RPS20, SLC12A1, KLC1, ATP6V0A1,
SLBP, EI24, SEZ6, MARCHF4, ITFG1, GSE1, ZBTB24, ADRA1A, NRN1L, UBE3D, IAH1, RPL14, EPN1, CCDC121, SLMAP, TSGA10, DMTF1, CLYBL, PRKCSH, SLCO2A1, SF3B6, FAHD1, EEF1AKMT4-ECE2, NPLOC4, DHX8,
CCNH, ANKRD1, IQCH, CIMIP2C, KRT8, VMA12, ASPHD1, PEDS1, NIT2, PLPP6, PRCC, IFTAP, RNPC3, EIF1AD, ALG10, TSNAX-DISC1, MAP4, SLC68A1, RNF19B, ADAM15, FKTN, FN3KRP, UQCRC1, MSH6, METTL16,
DEPDC7, ZNF277, KCNC1, TEX10, EXOSC4, PRR4, KDM6A, ANKRD20A4P, TLN1, ITPRID2, DPY30, INTS1, SMAP1, EEPD1, HMGCL, CAPNS1, CALCOCO2, CRK, IPPK, VPS25, GALK2, ROBO3, PKMYT1, MPI, TDRD10,
SRP72, ATXN1, SLC43A1, SH2D6, SKIC8, MLXIPL, TRAIP, ZFP36, DUSP3, GJC2, EDC3, SORT1, TLE2, NDUFS3, UBA2, UBALD2, TNKS, ITCH, ANKRD11, HASPIN, MYO19, CLTB, EXTL1, VWC2L, RNF11,
COIL, WSB2, DLG1, SHANK2, DLX6, RPUSD2, WDR18, KAZALD1, PRMT9, CCDC122, EIF5B, SATB2, PEX5L, PGBD5, STK17A, NAT10, GATAD1, MYO9B, RARA, YWHAE, TEX19, RHBDD2, RFC1, MOCS2, TRUB1,
FBXO38, ISCA2, CNST, JMJD4, LRRC58, EPOR, RTBDN, USP44, BZW1, C8orf82, MAGOHB, ADPRS, SMARCD2, USP14, RPS27, HEATR1, OGFOD2, IVNS1ABP, ZNF417, DUSP6, IGDCC4, HTR1A, GPR158, ZNF12, GMFB,
SERTAD3, MCU, PATZ1, ST3GAL1, TIAL1, ZNF266, PITPNM3, BCL7C, UBASH3B, UNC119B, RSAD1, CTNNB1, SLC25A36, SCRIB, PTPRS, BOLA1, CASD1, NPRL3, DGCR8, DHX16, SNX4, MRPL46, DDIT4, FLII, CDPF1,
RPL11, DEPP1, SOS1, FHL2, TMEM101, ARRDC2, SSB, NOCT, ADAM28, SEC22B, CEP57, DCLK3, TRAPPC13, CREBBP, YPEL3, ISG20, CAB39, ST6GAL1, NDUFA9, NFE2L2, TRAPPC5, NFKBIL1, ZNF841, ENTR1, VWA7,
LRRC27, RPS26, LONRF1, UTP14A, PMS2, TMEM79, ZNF76, TEAD2, SETD4, PHLDA3, GGACT, PSMB7, TMEM68, KHNYN, MAP4K3, ZNF629, SEPTIN9, UNKL, ACSL3, PSMD6, SLC39A3, ZNF773, HES1, TCHP, NUP35,
SHLD3, LYPLA2, OBSL1, ZNF747, GNAI2, NEDD4L, SEC31A, DNAJB12, POLQ, SH3BP1, PPP2R2A, NPPB, ZFP37, TGM2, MRPL55, FNDC3A, PITPNA, GPR6, LDHD, MRPL44, SPOUT1, VPS26C, NME9, LONP1, KRI1,
TMEM98, TXNDC15, PDIA3, MARCHF9, CARD8, ERAP1, PURB, RTKN, IMPDH2, JAG1, TENT5A, CXXC1, PBX2, DIS3L2, POLH, RBBP6, GARRE1, TMEM82, B4GALT3, SERTAD1, NECAP2, TRAK2, MISFA, ASGR2, TSPAN4,
NFYA, COPS2, ATP6V1G2-DDX39B, WDR1, SSNA1, SNX15, LACC1, MARF1, RALY, ELP3, PYCR1, RPUSD4, SH2D5, ACADS, PRCP, IRF9, POLR3K, ATXN7, PIAS4, AP3M2, SCAMP5, DCUN1D5, TANK, CCDC92, CCZ1,
PDGFB, RRP8, MAN2A2, MRPL32, CEP295, CCAR2, ANKLE2, SAFB2, SUGT1, SNRNP48, ANAPC16, SH2B1, TIPIN, HHATL, NOMO2, FOXJ3, ATP13A4, TRMT61B, TMEM14A, AGFG2, BMF, SPG21, RPL10A, C2CD2, BFAR,
SYCE3, PAFAH1B2, PNMT, IRF3, ARK2N, RAB31, DDX10, ZC3H6, POR, PRR14L, KCTD14, EVI5L, EIF3B, DIAPH1, SF3A3, TCEA1, WDFY1, BTD, ARMC7, XPO4, FANCL, TMEM167B, KCNC3, MTF1, TMEM63B,
EIF5A, ADGRG6, KIF9, LNPK, ZBTB34, TK2, WNT2B, HNRNPUL1, ZNF576, GLRX3, MRRF, CCDC85C, PSORS1C1, SREBF1, STUB1, EZH2, ALG8, SVOP, MDM4, INO80B-WBP1, GRIN3B, RNF41, ZNF862, NABP2, DUSP12,
POLDIP3, LYRM4, NOM1, GLOD4, AGO2, PEBP1, MRPS21, RAD51B, RPSA, STAP2, ST13, CCNJ, XRN1, SLC38A6, NQO2, SGK1, CHSY1, PIP4P2, LTBP1, CHMP1B, TRIM46, YJU2B, POLR2C, ACSS3, YWHAQ,
WDR81, CFAP57, ZHX2, CCDC97, ALKBH3, ITGA2, SPATS2L, APLF, ZSCAN16, EIF3G, SNRPN, ASDURF, DDB1, FAF1, PYY, NKRF, MTMR2, PTGR2, E2F6, INTS5, SEMA4B, UNC119, AKAP11, NKIRAS1, HMGN3,
EML4, SETMAR, PPWD1, DNAAF3, MRPL16, ZNF638, RPS10, SMLR1, EIF3D, RBM26, PTK2B, PM20D2, TOP3B, MAP3K13, SKP2, UEVLD, HPCAL1, DGCR2, SLC35D1, FAM222A, IL18R1, SLC4A2, ALDH2, CSNK1G2, TPRKB,
NUP188, ZNF3, GNAS, RHOBTB3, FBXO4, UROS, TFIP11, RBBP4, HS3ST3B1, IFT46, PMM2, TBCC, SSR1, UBE2Z, CHN2, CHPF, MRPS25, ZBTB45, RELL1, ALDH3A2, SCLY, OSMR, NKAIN1, RANBP2, SUN2,
PNPLA8, TAF3, DNAAF19, EIF4E2, SFPQ, EFNA1, RHOG, POLR3C, CHST14, DENND4B, CCPG1, COX8A, NUTM1, MED15, APOL2, RBAK-RBAKDN, SMAD5, SLC33A1, TIMM13, POLR2A, PRSS27, ZNF20, TXNDC9, MTREX, EIF2B4,
CDK19, FBXO31, SULF2, SSBP4, PALM2AKAP2, CHPF2, ZNF280D, SLC2A8, CYP4V2, HNF4A, COMMD7, EPS8, PRKAB1, ID2, ZNF184, ARX, TXNDC17, NCOR1, ATP5MC3, CAPG, TSSK3, BSCL2, ADGRL1, GADD45A, C11orf68,
DNAJC11, KIF22, ZNF775, ZNF394, DCLRE1C, UBE2D4, EMC1, LIPT1, C8orf33, TRIP10, PRPF40B, RPH3A, POTEF, SIRT1, RASSF7, SLC9A7, NECAB3, NUB1, ERMARD, WFDC3, TXN2, VGF, GRAMD1A, TDG, HSPB1,
PCNX4, DDX27, TBCD, RPL13A, FOXO6, AARSD1, SIRAL1, PIGC, NR1D1, STAT3, ACAD9, CDR2, CCDC34, NHLRC1, SRBD1, RPS8, RFESD, SPON2, ARF3, TBC1D25, ID1, HSD17B12, MFN2, DNTTIP2, RAD9B,
CCNJL, GLT8D1, BTK, PDLIM1, MYC, KCNQ2, RAD50, NCBP3, TASOR, ZCWPW1, FGFR2, GGT7, IRGQ, TTC23L, PBK, SRSF4, YBEY, NDUFC2-KCTD14, ZCCHC18, RNASEH2C, PLEKHJ1, PROCA1, MAPK11, HLTF, SLC7A7,
KNL1, C4orf46, ZNF524, FSCN1, RRP1B, ZBTB4, NR1H2, DCAF16, S100P, SYF2, TSLIG3C, SLC2A14, CES2, NPC2, GMEB2, LAMB2, FTH1, LIG1, ADAMTS17, HTR5A, ZNF746, PIP4P1, COPS6, TOMM5, LASP1,
RAF1, CEP120, MORF4L1, JRKL, NF1, USH1G, MAP2K7, PROKR1, ADGRF3, SMG6, PRDX1, RIPK2, WBP1, KDM1A, FIZ1, TASOR2, GCNT1, LGALS1, KLF11, RPP21, TERF2, UBQLN1, PIAS3, ANKRD54, KIAA0753,
SCN2A, BCAT1, HSPA1A, AAGAB, TRIR, C4BPB, PSMB6, PSCA, SLC6A12, TMEM170A, GPR146, RPL22L1, ACTR3, CHMP4C, PPARD, SLC25A45, NFATC4, ZNF189, IDE, OGDHL, NDUFAF5, POLR1G, HDAC4, FADS1, TNS2,
ELMOD3, MTSS2, STARD4, DIXDC1, LUC7L, ARSG, SHOC1, MTHFD2L, DDX52, PREX1, NIT1, TRAPPC4, MAFB, BRIX1, SLC22A9, EIF4EBP3, DYNC2I2, UHRF1, PTPN14, IGLV1-47, PIGB, MINDY1, PRMT1, CAMK2B, AQR,
ZCCHC2, SINHCAF, KHDRBS1, FBH1, ARHGAP22, TMEM129, NPM1, ACOT13, OAF, MYORG, OS9, MKLN1, WDR53, ADAM11, ZMYM3, UNC45A, RAMP1, ZNF148, ZNF317, ZNF555, COMMD6, KMT2D, SYT17, C12orf76, DDX19B,
MRPL35, MZT1, WDR26, TOMM6, GPR137, CCDC88C, RNF185, ERI1, CDIP1, TRAM1, DLL1, ZNF416, KATNA1, ROBO1, GLS2, ANKRD24, NSA2, KAT2A, FKBP2, ZNF385C, NEK8, SCN4B, RNGTT, ARID1A, FRG1,
CKS2, UBAP2L, FOXRED1, KMT2C, KRTAP3-1, ZNF473, ZC3H7A, PDHX, HDDC3, GPR17, CENPK, ERF, PBX3, TNFRSF21, ZNF664, RPF1, AP2M1, FOS, PPP4C, GNL3, TOX4, AACS, DR1, ATL2, FLT3LG,
ANAPC2, ARHGAP45, ENPP3, USP22, SEC13, MED22, PTK7, CEP83, CHMP4B, MAD2L1BP, SMOC1, RCOR3, BBS10, CARNMT1, TAOK1, MRPL14, ADD3, NMT1, TOR1A, RPLP1, EIF1AY, ZFAND6, LSM14B, TACC3, HS6ST1,
SMAGP, ASB6, LRRC8A, HNRNPUL2-BSCL2, ISG15, HELB, ERCC4, HSF2BP, CCDC88A, VCPKMT, PATL2, DRC3, F5, TP53INP1, SLC19A1, RESF1, UBE2Q1, TIMM22, PCYT1B, PSMG4, PAXIP1, TMEM134, PRRT1, ROMO1, FGFR1,
RALGAPB, CCDC157, RNF216, C19orf73, MBD3, NDEL1, WDR70, ODAD3, USP30, CWF19L1, BAX, TMEM170B, STIM1, PCLAF, NAGS, MED4, RBM39, CLTC, MCFD2, MORN1, USP39, TMEM234, CHFR, ZNF606, HEMK2,
FKSG59, ARFGAP3, GPR39, TMBIM6, MAP1S, MTLN, MYOM3, PSMD4, NUDT1, AKT2, EIF2S3, CKLF-CMTM1, EMP2, ZNF527, ADGRB3, SPATS2, FSD1L, PPL, XPO5, TRMT11, SEMA3B, RBM14, DIP2C-AS1, KICS2, RETSAT,
MRPS35, PCBP2, SLC17A6, CNEP1R1, ISLR2, LDHA, TOB2, RBMS1, DIP2B, LIN9, PRSS12, PARL, SMAD7, EDC4, UQCC6, PMEL, MCF2L, CERS6, ZNF639, ATG14, ATP5MC1, FASTKD5, P2RX6, UBE2F-SCLY, LY6G5C,
ATP6V1G2, TP53, FANCD2, NAGLU, OSBPL10, TTLL12, NELFB, ZNF26, DISC1, ZNF549, SAMD4B, WWC2, UAP1, HERC5, PKM, CSMD3, ECSIT, FRRS1, SYT5, RAP2A, NAF1, CLPP, SLC25A4, NDUFS2, SLC38A2,
ATP2B4, WDR55, EEF1AKMT1, HAUS3, STOML2, RABL2B, NAA15, NEK3, CTDSP2, GLRA1, TMEM179, EPB41L4B, WDR83OS, HMGXB3, B3GAT3, ENTPD5, SNRPB2, RASAL2, STKLD1, TGIF2, SMIM30, CENPX, MSI2, STX18, FCHSD2,
ADH4, SUPT3H, SUGP1, COL16A1, GFM1, KDM5A, DUS1L, PRKDC, AKAP10, RAB18, FAM193B, SLC27A2, DIABLO, SETD3, CDK9, NANOS1, RPAP3, NPTN, CAMTA2, EBAG9, AARS1, C1orf105, RUNDC3A, GLDC, HOXC9,
GPHRB, SOCS3, FAM228B, PTGES3, SMARCD1, HNRNPK, PTMA, EVL, CHEK2, TFAM, PHYH, NDUFS4, KRTCAP2, MCCC1, FANCC, EGLN2, TRMT10C, ZNF687, IFT56, AKIRIN2, PDCD6IP, MIDEAS, SPAG4, TAB1, TCOF1,
PDCD2L, WDR37, SLC39A6, ARMC8, ZNF425, EARS2, ADSS1, LRRD1, AATF, DDX39A, CASP2, LFNG, ZKSCAN4, GLE1, TMEM43, SQSTM1, SLC1A4, CNOT12, MRPS2, RPS29, RGS12, OSER1, ACTN1, GTF2A2, SKIC2,
ZNF292, MAPDA, PUS1, GTF2E1, GOLGA7, SESN2, RPF2, ACTL6B, CREB1, ATF7IP, TBC1D22A, NHSL1, HNRNPA2B1, RETREG2, OTUD6B, MREG, DNAJC25, SHOC2, EEIG1, UNC13A, SPHK1, THOC5, CWF19L2, COL9A2, FABP1,
UBR2, UTP25, MVK, PEX12, PYGB, ALYREF, FBXO34, SERTAD2, RSL24D1, RASIP1, TRAPPC6B, FNBP1, PPM1J, SLC25A40, LANCL1, HSF4, APLP2, ZNF526, NUFIP2, KANK1, MAPK6, TMX3, SMPD4, DTWD1, NDUFA13,
MIER1, TRIM15, IL17RB, GNE, DNAJC18, SLC2A3, STIM2, MAP4K4, SERPINA1, EPHA2, SMIM8, PPP1R8, RCHY1, CGB2, MARCHF7, LHX6, GLUD1, ABCE1, LPCAT3, TMEM184A, ABTB2, RAB2B, SRFBP1, ZNF7, TCERG1,
GOLT1A, GSTA4, URGCP, TAB3, ITGB5, EXOG, CUEDC2, PNRC2, CHCHD1, DCUN1D2, TLL2, DYNC1LI1, APPBP2, OXSM, G6PD, CPLX2, MGAT1, ZBED8L, PPIL6, C5orf24, MTFP1, MORC3, DPY19L4, CHRNA4, LAMTOR5,
SEMA6A, ZNF580, TMEM242, ALG13, GGCX, PHC3, PEX14, FMNL1, HEXA, CLIC4, NDUFA7, TBX6, ZNF444, SMIM29, TTC3, RAB1A, FBXO6, GABARAPL1, HYCC2, TAF2, TMC8, BCL2L12, SAP30, HYOU1, FLRT3,
UBE2G2, RO60, TMEM150A, LMTK1, GRHPR, NLRP12, PSMD2, PDXDC1, CTDP1, NCKAP5L, MEAF6, RARS2, PAFAH2, SPEN, COA3, AKAP13, IDH3B, CUL4A, EHHADH, GPATCH3, RBM4, AQP7, MGMT, FAM185A, CBLN3,
MIX23, NEK5, UBE2V2, ZNF646, MKRN1, ANAPC5, PFDN5, RPS3A, SPOP, ERCC5, TUBB3, PLSCR4, TAF13, CRELD1, IRF2BPL, MDH2, MSL1, RGS14, MCTS1, GIN1, RAD23A, TAF9B, DMGDH, ATAD2B, YPEL2,
ZNF569, UBE2R2, EPS8L2, UBOX5, RELB, EPHA5, DCLRE1B, TEFM, VRK3, SELENOT, FAAP100, ELOVL2, CSPP1, GOSR1, LYZ, PRMT5, STIL, SHROOM1, ANAPC11, NUCKS1, NFAT5, PCGF2, EIF4A1, SH3TC1, SLC39A8,
DHX34, NHERF2, TMEM41A, PPP1R21, CCNT2, SART3, HID1, TAF4, CSTF3, PANX1, DGKE, COPS4, DENND5A, ACLY, PRPF3, C4orf33, EHD4, SDC2, ZNF765, PLA2G6, PMM1, CACNA2D4, NUP43, ALDOA, SYN3,
LAP3, RNF24, SERGEF, GPR108, DNPH1, MRPL49, PSMC2, PPA2, CTU2, DEK, PTPN11, RILP, INO80B, FBXO44, MPND, SRSF7, DPH1, ZNF451, RUSC1, IKZF5, FBXO24, CLN6, POGK, POC1B, ASXL2,
NLE1, FAM149B1, HTT, COMT, ATXN1L, ALAS1, ABCB4, EXD1, MAP3K11, FAM13A, CLCC1, FGA, NUDT17, ANXA11, METTL3, SMIM7, ID3, PDZK1, LRRC1, ABCB9, DST, GPATCH4, RPA2, PAN2, RPL31,
KLHL12, ZNF644, TBC1D9B, EIF1B, CREBRF, JAML, CAMK2D, ARHGEF1, FBLN1, TEX2, SBNO2, MDM2, PHLPP1, TACO1, NEO1, RPE, HOOK2, IER5L, IPO9, COLEC11, EEF1AKMT4, ADAM17, RRBP1, RNF115, C11orf52,
SCFD1, TAS2R14, CYP2E1, RSBN1, BTRC, UGGT1, IBTK, PROSER1, VWA8, RCL1, MED20, PAQR4, EPRS1, KAT8, AMMECR1L, BRME1, SIKE1, CPLANE2, FKRP, IQSEC1, SPTBN4, ZMPSTE24, NUBP1, TTL, RFX3,
RPL27A, PDE6D, PA2G4, NANS, MASP1, ATF7IP2, SREBF2, PNN, TFEB, AP4E1, COX15, PEDS1-UBE2V1, LTBP4, LRP10, RPRD1B, DALRD3, NDUFA11, MTFMT, CPEB3, C12orf57, FAM227B, DNAAF5, NFS1, STYXL1, COA7,
GSR, PRUNE2, ATIC, PDCD7, U2AF2, ASB1, TSSC4, COMMD5, PLSCR1, ETV4, NKD1, CDK12, SCUBE1, FAM162A, SLC13A5, ALG6, SCAPER, MGAT5, BTG1, PDCD10, THAP4, SLX9, SCRT1, BEND6, CEP350,
CXADR, ICAM1, CYGB, PYGO2, EP300, QTMAN, BMS1, HGD, MAPK8IP1, RALGDS, INAFM1, GADD45GIP1, DDX18, PPFIBP2, RBM34, HSD17B2, COX10, KIF16B, LYPLA1, H1-0, OTUD7B, ATG7, SLC4A7, KARS1, ZC3H10,
ZNF707, SMYD2, GOLPH3, SUPT4H1, FSIP2, NPEPPS, AHSG, SNX1, USE1, FZD1, METTL2A, TAGLN2, SLC30A6, MXRA8, ORC3, MYG1, CNIH3, TCF12, HYCC1, PFKFB2, PHF7, GPX1, UCHL5, RPS7, FANCA,
SLC39A5, KIF18A, WDR91, SLC25A25, CHRAC1, DKK1, LYSET, SRGAP1, NOL12, PRELID3A, RLF, FCGRT, KCNH1, EXOSC5, IKZF3, ZMAT2, NEK7, ABR, ZBTB40, BMP2K, MED12L, ARL6IP5, ASIC1, NOP10, QKI,
DKKL1, SPPL2A, WWP2, LRCH4, APOB, WSB1, HES4, RNPS1, GXYLT1, RNF220, NDUFAF7, SOCS6, SUDS3, TBC1D8B, NUP62, MOB3A, ATR, GFI1B, HNF1A, ERLEC1, USP43, PODXL2, LTAP1, HMG20B, NDUFA6,
CD55, IL5, ACTB, SACK1G, RWDD3, ATP6V1C1, RPS6KB2, NCAPG, CRKL, TMEM39A, PDPR, SSR2, PPA1, RPL29, HSPD1, GPRC5C, MGA, FERMT2, RASD1, KIAA0513, PHF13, APOBEC3D, AP3S1, IPO8, TBC1D13,
SYS1, RAB8A, ATP6V1B2, NOL9, ATG4B, PITX3, TPRG1L, PRIM2, SH3BP2, TMA16, CST3, RTKN2, DDX46, TMED3, GUF1, RPS6KA3, NLGN2, TTLL5, ABHD12, PIERCE1, MRPS33, PIERCE2, LTBR, OLFM1, EEF1A1,
VWA1, ACSM3, RGCC, NXF1, CHCHD4, FNTA, CNTNAP5, RAD1, TRIM44, CNTD1, SNRPC, PKP4, MINK1, XBP1, SRP9, DNAH14, OAS3, MRPS22, STMN1, TOMM7, SLC6A6, CTDSPL2, KHK, UBL3, PHKA2,
CDIPT, TNS1, FKBP4, ANAPC10, TAOK3, PPP3CB, ACOT7, MAN2C1, LAS1L, YIPF7, CASP3, RAB11FIP5, GTF3C5, PEF1, ABHD11, CYP2W1, NIBAN3, MARCHF5, UBAP1, USP24, RNF34, DNAJC24, CDC37L1, MAMDC2, DDX49,
KLHL18, RPS15, ADAM29, SEPTIN10, LARS2, DRC4, KPNA2, RBM28, GARS1, KCTD5, STK38, PDS5A, NSMF, FBXO30, TBX10, TRMO, FILIP1L, GTF3C1, CENPC, CBFA2T2, RBL1, CCAR1, CHD4, MRPL30, PIWIL2,
RMI1, IFT20, TXLNA, PCSK9, ONECUT1, CHMP3, LMLN, KLF10, LSG1, TMED2, TNRC6B, DHX15, SHMT1, ERG28, ZNF788P, TFB2M, ELP2, ANTKMT, ZSCAN31, OGT, DRG2, CCDC126, BIRC5, ANAPC4, MYDGF,
ZNF284, BAIAP2, SACK1D, SAXO1, C1QBP, GCDH, FAAP24, PC, ALG9, TPH2, KIF18B, ZNF212, HIKESHI, FNDC3B, TNFRSF10A, SNX17, CEP89, ZNF274, SPATA20, CHIT1, ACIN1, TRIM23, RSRP1, TTC38, SCAF8,
ARMC2, THAP8, GPHRA, LIPA, ARPC2, SHH, ACTG1, MOGAT1, ERLIN2, EIF4B, SLC71A2, CBX5, RHOA, ZZZ3, SLC35B2, VPS52, PFDN2, FZR1, STARD10, PDLIM7, CCDC112, BBS1, GNA12, F11R, AUP1,
NDUFB6, YIPF1, CPNE1, CLK2, CBL, NME6, GOT2, KCTD11, PRKACA, CIMIP2B, ING4, SIPA1L3, MZT2B, RPL37, IER2, MRPL21, CABIN1, VTN, VPS33A, POFUT1, TM4SF5, FKBP1A, ADCY9, PHRF1, ODAM,
HOXC6, MAP2K1, PPFIA3, NDUFAB1, PLXDC1, NDUFAF1, SLC16A5, SMARCAD1, NOXA1, RAD51AP1, ABHD3, WDR35, GPANK1, BPNT1, VSIG10, WDHD1, DCP2, AHCY, SRCIN1, PPP4R3B, MED23, S100PBP, COPS5, CTNNBIP1, PLIN5,
SLC9A1, ZNF605, RPL38, HRH3, RBBP5, TINF2, PIGW, BRPF3, GPS1, RAD9A, ANXA2, RALGAPA1, SNORC, PBRM1, LRRC71, BYSL, FBXO48, EDF1, HAUS8, SSH2, ZNF432, IPO13, ZKSCAN8, SYS1-DBNDD2, PSMD3

Transcription factor: ZNF511 (zinc finger protein 511)
